GO term: cell-cell junction assembly
Species: Drosophila melanogaster
Database: Gene Ontology annotations
Description: The aggregation, arrangement and bonding together of a set of components to form a junction between cells.
Identifier: GO:0007043
Synonyms: intercellular junction assembly
Parent terms: is a cell junction assembly; is a cell-cell junction organization
Child terms with annotated genes: gap junction assembly (1); adherens junction assembly (21); filtration diaphragm assembly (7); apical junction assembly (48); tight junction assembly (41)
Aspect: biological process
Evidence codes: IMP mutant phenotype; NAS non-traceable author statement

Genes annotated directly (4):
- aPKC (atypical protein kinase C): involved in, NAS PMID:12231350
- nullo (nullo): involved in, IMP PMID:10908580
- Patj (patj): involved in, NAS PMID:12231350
- sdt (stardust): involved in, NAS PMID:12231350

Further genes annotated to more specific terms (60):
alpha-Cat, Amph, arm, Atpalpha, bark, baz, bou, btsz, CG15312, CG15449, CG44325, CG9628, cindr, cold, Cont, crb, crim, crok, dlg1, Galphai, Galphao, GckIII, Gli, hoka, kirre,
Klf15, kst, kune, l(2)gl, Lac, loco, M6, Mcr, mesh, moody, Nrg, nrv2, Nrx-IV, Pak, par-6, pasi1, pasi2, pck, PDZ-GEF, pyd, Rap1, scramb1, scrib, shakB, shg,
sinu, sns, Src64B, Ssk, Tbcd, Tsf2, Tsp2A, vari, wol, wun
